Phenotype: abnormal muscle morphology
Species: Xenopus laevis
Database: Xenbase phenotype annotations
Description: Any unspecified morphological anomaly of the muscle, such as, for example, abnormal shape or colour.
Identifier: XPO:0101732
Synonyms: abnormal morphology of muscle

Genes whose perturbation gives this phenotype (2):
- cav1.S (caveolin 1 S homeolog): morpholino injection PMID:33020520
- cav1.L (caveolin 1 L homeolog): morpholino injection PMID:33020520
